Organism: Homo sapiens
Source: Harmonizome dataset CTD Gene-Disease Associations
Set type: disease
Association: gene-disease associations by manual literature curation
Measurement: association by literature curation

Genes (2190):
CYP2D6, DCN, NGF, CRP, CCL2, CCL1, CCL7, ALB, THBS1, CYP2C9, TNF, IL1B, IL6, CASP3, CYP3A4, SLC22A6, BAX, FOS, HMOX1, CAT, SLC22A7, NFKB1, RELA, BCL2, PTGS2,
ABCB11, ABCC2, ABCB1, NOS2, CXCL8, IL10, CYP1A1, IFNG, DDIT3, SLC22A2, JUN, UGT1A1, TIMP1, MPO, CYP1A2, MAPK1, ICAM1, IGF1, MAPK3, SLC22A1, BCL2L1, TGFB1, GSTP1, SLC22A8, VCAM1,
ABCC3, CLU, CASP8, CASP9, VEGFA, AGT, FAS, IL1A, COL1A1, TP53, SPP1, EDN1, CDKN1A, NR3C1, SOD2, AKT1, ABCC4, NQO1, REN, CYP2C19, NFKBIA, GSR, STAT3, CXCL1, CCND1,
SOD1, VIM, PCNA, SERPINE1, PARP1, NR1I2, EGR1, SLC22A5, GSK3B, TIMP2, ABCG2, HSPA1A, MAPK8, HPGD, HSPA5, MMP2, CTNNB1, ALDH1A1, CYP2C8, MYC, GADD45A, CCL3, PPARG, IL4, GCLM,
UGT1A6, SLC22A9, DUSP1, CD44, CTSL, MMP9, HSPA8, UGT2B7, PPARA, UGT1A3, CDKN1B, ABCC1, POMC, PTGS1, CALR, NPPA, HSPD1, CXCL2, ATF3, ANXA5, MAPK14, GSTM1, HMGB1, TAGLN, CYP3A5,
HIF1A, NOS3, S100A9, XDH, FGF2, ATP2A2, NGFR, CDK2, IGFBP1, GPX2, CYP1B1, CASP7, CDK4, GCLC, CCNG1, CDH1, SLC2A1, ASNS, CCN2, PGD, CXCL10, ANGPTL4, H2AX, CP, IL2,
GPX3, CCNB1, TGFB2, CYP2B6, TFRC, TXNRD1, MMP13, IL12B, ABCA1, CTSB, S100A8, BTG2, CYP2E1, UGT2B17, BDNF, NFE2L2, APOB, MMP3, GPX1, MMP1, CTSD, ACHE, SAT1, APOA1, GDF15,
SRXN1, EGF, ABCB4, DCXR, FOXQ1, NPY, LOX, SPARC, UNG, LGALS3, NUPR1, SNCA, FN1, APP, LDLR, UGT1A10, PLA2G4A, CREM, EGFR, CASP6, HMGCS1, GSTM3, CHEK1, STMN1, ATF4,
GSTT1, TAC1, PDIA4, S100A10, ANXA2, NOX4, CITED2, UGT1A8, MKI67, HERPUD1, NRP1, CDK1, CCL5, GAPDH, NAP1L1, G6PD, APOE, KRT8, PRL, STAT1, ANXA1, CCNB2, INHBE, PPP1R15A, EDNRB,
MCL1, GLDC, KLF6, NR0B2, MT1A, KCNH2, G6PC1, SLC22A11, VCL, MGLL, PPARD, CRYAB, PCK1, DHCR24, MDM2, SARS1, F3, MTHFD2, ACTA1, RPSA, NPHS1, HSPA9, ATP1A1, E2F1, CYP4A11,
TNFRSF1A, LPL, TNFSF10, MGMT, HSPB1, ARHGEF3, SLC12A1, COL18A1, BMP7, SELL, PKM, KLF4, POR, ATM, ELF3, TNFRSF11B, SLC12A3, APOA4, HSD11B2, PMAIP1, RHOA, BBC3, IGF1R, CYBA, ACTA2,
TRADD, FABP4, RAC1, B2M, JUNB, ACIN1, UBE2C, CALB1, WIPI1, AKR1C3, RB1, SCD, IL18, ARC, BAD, COL1A2, CD2AP, HSPE1, AKR1C1, ALDH2, CFLAR, CBR1, CYCS, IRS1, BACE1,
CCN1, TNFRSF12A, HMGCR, GAMT, MVP, DKK1, HAVCR1, SLC22A4, HMGCS2, AQP3, CASP12, BIRC5, COL3A1, RELN, ALAS2, INSIG1, HSPA1B, XIAP, FDFT1, AK4, NPHS2, GRN, GJB1, HADH, ME1,
PPARGC1A, DHFR, CMBL, EIF4EBP1, ECH1, CDC42, IGFBP3, SLC3A2, NDRG1, RXRA, MSH2, HSD17B4, JAK1, SGK1, AQP2, XBP1, AKR1B1, CREB1, HSPA4L, IL12A, TRIB3, VLDLR, SHMT1, ANXA3, PLK1,
TGFBR2, LEPR, AKAP12, HELLS, TGIF1, ARG1, BNIP3, ISYNA1, PRKACB, LOXL1, GHR, CDC25B, RGS2, MCM7, CCNE1, CYP24A1, S100A4, NFKBIZ, C3, MAP3K12, TF, HNF4A, PDE4B, ITGB1, BID,
EPO, GSN, SLC1A2, DDIT4, CYP19A1, EIF3C, LEP, CCNA2, PLAT, CDC6, ALDOA, CYBB, PA2G4, INA, GSTA2, FOSL1, IFRD1, NR1I3, EFNA1, AIFM1, HSP90AA1, PAK2, GADD45B, NPPB, SLC10A1,
SLC7A11, EPHX1, ACSL1, ASS1, TPMT, DEPP1, FASLG, FADS1, RAD50, RRM2, HRAS, CPSF6, EFNB3, GFAP, CCND3, RHOB, CYB5A, FMO1, PDIA6, UGT1A9, SLC2A3, PKP2, TYMS, GJB2, CBS,
FLT1, SLC16A1, CDT1, NOS1, GNAS, PDIA3, GPNMB, FOSL2, CYFIP2, BHMT, EZR, BAK1, BMAL1, NR1D1, NFE2L1, KDR, BIRC3, MYADM, CYP2C18, TCF7L2, EGR2, PKLR, GSTO1, NR2F2, NUCLEOLIN,
FASN, IGFBP5, TJP1, BUB1, CAMK2A, PCTP, AK3, ASL, BMP1, ARRDC3, SCNN1A, PSAT1, SLC22A3, GSTM2, CALCA, CREBBP, ENO1, CCND2, ACACB, RTN4, SLC7A5, DPP4, JUND, CES2, LHB,
PFKP, PHLDA3, EIF4G3, LCN2, HBEGF, FSHB, DNAJA1, ADIPOR2, GM2A, FGF21, ECI1, TTK, SLC44A1, MLLT3, DDC, MAFF, UGT1A7, CPT1A, MAPK9, CDKN3, ETS2, TNFSF11, CSAD, SHMT2, SLIT2,
BCAR3, CD14, SH3GLB1, TIMP3, CA2, PRKCB, LAMB1, FSTL1, ARL6IP5, PCDH7, IGFBP2, ENC1, TOP2A, UCP2, FADS2, S100A6, PPP3CA, NES, SMAD2, CKB, PTK2, SQSTM1, HMGB2, GAD1, ADM,
ELOVL6, LBP, EIF4A2, GNAT1, PLIN2, KPNA2, PRC1, CHUK, ATP6V1A, ENPP1, GOT2, ATF2, UGT3A1, ACACA, DUSP6, GATM, MGP, FABP1, TDO2, ZFP36L2, CSRP3, CAMK4, RGS4, RGN, DNAJB9,
CASP1, NR1H3, PRDX6, MCM2, MSMO1, CEBPB, DNAJB6, IER5, GINS2, FMO2, IER3, MYL9, GAST, BACH1, ACADM, CTSC, ANXA4, ABCC6, CDH2, GOT1, MTUS1, LGALS3BP, PLK4, GALM, ST3GAL6,
C6, ASF1B, AKR1D1, NTF3, ADAMTS1, KLF5, MMP7, FYN, INS, FAT1, DBT, TIPIN, TUBA1A, TAT, MME, AKT2, CAPN2, SDF2L1, COL5A2, GRIA2, TNFRSF19, MAOA, TPM3, CTH, OAT,
ALPL, SOCS3, SOD3, BMP4, PC, NCOA3, MAL, GSTA1, ABCG1, SLC20A1, SELE, PSMB9, SGK2, ADH4, ARRDC2, CD151, P4HA2, SH3PXD2A, KCND2, SLC2A2, COL4A1, SRC, MAPKAPK2, TMSB10, CSNK2A1,
CD52, GGH, UBE2N, RRAS, STAT6, TEK, PDGFA, SH3YL1, PLXNA3, SERPINH1, ACY1, GRINA, KCNK1, ATP5F1D, TCF3, GFRA2, PPP1CB, RCAN2, EFNB1, GUSB, KRT17, APOA2, CX3CL1, SP1, GRIA3,
RFC3, NEDD4L, TFPI, S1PR1, VGF, FRZB, RORC, HPCAL1, CYP51A1, PDGFRB, ACTB, CEBPD, ATP5F1B, ATP1B1, GPT, CFTR, ATAD2, HSD17B11, HSDL2, CD36, CAV1, ACO2, PITPNA, ECHS1, PRODH2,
ISOC1, COL6A3, SCARB1, IL5, EIF3A, ABAT, TUBB6, NFIB, CYP7B1, KIF20A, ABCG5, GLUL, DAPK2, SUV39H1, FAABTP, SLCO2B1, GPD1, FABP7, MDH1, TLR4, CEACAM1, ITGA3, DDIT4L, PTPRK, CYP3A7,
MET, PCSK6, GSK3A, TPM2, POU2F1, DNASE1, PLEKHA5, ECI2, DUT, WNT5A, LAMC2, VCAN, RARA, EPHX2, POLR3D, CYP7A1, APEX1, EPAS1, CHPT1, EIF1, ETFB, PSMC3, NDRG2, DNAJC3, FGB,
NEFH, RGS8, TCEA3, GRIK5, SLC16A2, CKM, AKR7A3, BHLHE40, GPC1, NID1, PIK3R3, FLNB, ENPEP, DAP, CDK5, GINS1, APOC3, ZWINT, SLC27A2, TSC22D3, CAPN1, FAAH, TLR2, AZIN1, EMP3,
RRAS2, LSP1, SRGN, PIP4K2A, RPS14, CIDEB, BCL2L11, SPTBN1, LCAT, GLS, GATA6, TXN, HPRT1, RGS3, SLC23A2, GPAT3, SPON1, DPYSL2, KPNB1, ADIPOQ, ARG2, ODC1, GTF2H5, GPM6B, DNMT1,
STAR, FBN1, MAD2L1, SLCO2A1, ANP32A, ENTPD5, LCP1, PTPRD, SORL1, BLM, TXNIP, ONECUT2, CEBPA, NR4A1, FDPS, PBK, F10, ERRFI1, PHYH, LHX2, ABHD3, LOXL2, PDLIM7, GFRA1, TENT5C,
IRF9, ADD1, HAO1, EIF2S1, TKT, CHAC1, TPD52L1, TMSB4X, CROT, FOXA1, SDC4, CCR5, PHLDA1, INSR, CDKN1C, LRRN1, CA14, MICAL1, STIP1, IDI1, MBP, AURKB, DNAJB1, KIF2C, TNFAIP8,
ZBTB16, SMAD7, LMNB1, PFKFB3, SEC31A, KDELR2, LRBA, SLC9A3, HSP90B1, KIFC1, PLSCR1, ALAS1, SLC7A2, PPL, ANKRD1, TK1, CCNE2, MDK, RAN, EMP1, MAP3K1, PLCB1, PCK2, CUBN, ELF2,
DYM, PRKCA, MAP1B, BTG3, PLA2G2A, RXRG, SPHK1, ARHGEF2, TCF12, AMD1, PPP1R1A, HGD, OSBPL1A, NCALD, TUFM, USP1, UGDH, HSD17B2, MT1X, C1S, NR2F1, SLC16A6, IKBKB, NAT2, CD55,
CYP8B1, TMPO, CD68, HAL, CRABP1, PPP1R14A, STEAP1, NAB1, KLF12, CHST11, IGSF8, CXCR4, TTR, SERPINA3, CKAP2, EEF1G, BARD1, GNB1, LMCD1, SERPINC1, PRDX2, AKR1C2, NOX1, PAWR, CLIC4,
SNAI2, ALDH7A1, BRIP1, IL33R, GPLD1, KRT23, SMOC2, CDKN2A, HGF, CKS2, LDHB, SOCS2, CAMTA1, GTPBP1, MEP1B, PRR16, DFFA, FABP2, HHEX, PTPRF, EDNRA, CADPS2, SORBS2, HNRNPAB, NUDT4,
CALM1, NFIL3, CLDN1, PLTP, PVR, SMOX, MTTP, ANGPT1, EEF1A1, FGFR3, SLC30A1, MCM3, PIK3R1, CDK6, RPS6, DRD2, SULT1A1, FKBP1B, WDHD1, PTPN3, TANK, PPRC1, PSAP, OGDH, ACADVL,
GPER1, ACADL, INSIG2, ZC3H13, MARCKS, CHDH, OSBPL8, MCM4, ERN1, PMP22, CCL20, COL2A1, CASP2, BAG3, SLC6A8, SLC25A4, NFIA, SSR3, NAV2, CMPK2, PDGFB, SPTLC2, PZP, SLC25A3, NRTN,
SUCLG2, ALDH3A1, NR3C2, GJA1, RND1, LIN7B, ACE, AIF1L, ATP6V0A2, CSF2, MCM5, GRIN1, TNFAIP3, LDHA, MAST3, C1QBP, SERPINI1, BSCL2, APOM, MTHFD1L, FGL1, DTYMK, PPM1A, PPP2R2A, HBP1,
SERPINE2, RUNX1, CYP2A6, BUB1B, MYH7, PENK, MAOB, RAD51, ADRA1B, ALDH3A2, NR5A2, TXN2, COL6A1, PPP1R12A, MYBL2, CRAT, DMAC2L, FZD4, TRIB2, UBE2B, PLP2, TJP2, BAAT, GULOP, LMO7,
RHOQ, NPR1, SRSF3, IQGAP1, CYC1, CSRNP2, SLC66A2, NFX1, CYP2U1, GGCX, TLCD4, FMO4, PHB1, APAF1, CDCA8, BCAT1, SREBF2, ARHGDIA, LIFR, TNFRSF10B, BBOX1, ABHD2, MMUT, TNC, MEOX2,
TSPO, SPARCL1, ALDH9A1, PHLDA2, CYP27A1, KRT18, HSF1, PPP4R2, SOCS7, MND1, CBLL1, NUS1, LHFPL2, OTUD7B, SLC25A24, ECHDC3, KIFAP3, FBP2, COTL1, DDR1, RAD23A, PLK2, DBP, CYB5R3, VASP,
EHHADH, FHL2, ATP2B1, DECR1, SERPINB9, TFAP2A, SFXN1, TGFBR3, BAZ1A, SBSPON, FANCL, POU3F1, CD80, NCKAP1, DNAJC1, SH3BGRL3, EFNA5, SLC6A4, TGM2, EGR3, OLR1, CDO1, SDC2, ACAT1, LPIN1,
LIF, PRDX1, MAP2K2, ACSS2, COL6A2, TGFB1I1, DSC2, NASP, RPA2, SLC7A7, CAMK2N1, SOX11, ARPC1B, SLC46A1, PSMC3IP, ST3GAL1, WNT4, ORM1, G0S2, FOXO1, IL2RA, CRADD, MIR22HG, GNG2, AGPAT4,
EIF1AX, WLS, ERMP1, TPST1, RALGPS2, TMEM98, BAZ2B, HNF1B, NAT8, ZEB1, SYNE1, EIF3B, CRIP1, DBF4, CSNK1D, PER3, SPSB1, CDK7, TBX3, PDGFRA, TH, RACGAP1, PTGR1, HLA-B, DCT,
NFKBIE, PLA1A, HPN, GRK5, SLC5A3, CSNK2A2, PBX1, MBNL2, PABPC1, NEDD4, HAO2, PDSS1, PLLP, CMTM6, PNKD, NDUFS2, RRAGC, OTUD1, ACOX1, PROS1, FGA, ADNP2, RAD51AP1, ALOX5AP, TESK2,
LGALS1, E2F8, DHCR7, CCL4, SLC4A1, CXADR, SERINC3, CAV2, PGM1, DNAJA2, SLC22A12, BCL10, CCNL1, LMNA, DPYD, FOXM1, ALDH6A1, KCND3, CHSY1, PRMT2, SLC40A1, UQCR11, NPDC1, RHPN2, SEPTIN4,
EIF2AK3, GGT1, NEBL, CHEK2, SLC2A4, SLC38A2, ACAT2, EIF5, HEXB, MVD, F5, FKBP4, C4B, YWHAQ, SLC13A3, BMPR2, EEF2, HSP90AB1, A2M, GLRX, CD74, KYAT1, RAD51C, MT1F, AMACR,
RAC2, ARHGEF19, MSN, PLN, ASPA, PALLD, SALL1, ARMCX3, INTS6, SURF4, BORA, LGALS9, SMARCA5, KCNAB1, TSPAN4, TSC22D1, NEDD9, NEFM, GSTA3, ITGB2, F2R, PRLR, AR, RHOC, SLCO1B3,
PTN, EPCAM, TUBB, HSPB8, TUBB3, CASP4, CD24, AQP11, POLE3, PTPRZ1, AP1S2, CAPZB, PBX2, ARRDC4, MNS1, CNN2, DEGS1, DNAJC9, TOX3, SMC3, FBP1, PDK2, PCSK5, FOSB, NOCT,
SPON2, CRYZ, PSME1, FKBP5, TMEM64, NDFIP1, GLB1L, SLC43A2, NUDT18, BCL6, SLC19A1, NME1, PRKCZ, SLC4A4, BCL2L2, CYP46A1, IHH, GRIK2, SLC25A25, TPD52, RAB31, NMI, MAPK4, WDR26, PIPOX,
PALM2AKAP2, DTX4, SEPHS1, ALAD, BMP2, SULT2A1, FOXO3, CFI, RYR2, SMC2, CHKA, JUP, HSD17B10, STC2, PSMC2, IFITM1, IL1R1, HAT1, MACROD1, SSX2IP, EPHA4, PKIA, ARHGAP26, MAP3K4, DMGDH,
KLHL27, NUDT16L1, EFNA2, STAM, CD9, PDK4, IRF1, CTSH, GLO1, OGT, PTGIS, AK2, RPS19, MAPT, ATF6, PLCG1, ABCC5, DNMT3B, FAM111A, DNAJC10, TUBA8, EFEMP2, HMGN1, TDRD7, CISD1,
MAGI1, CDV3, BCLAF1, LAMB3, GRB10, ACKR3, NCAPH, TCF19, TRAF2, CAPG, NQO2, ADK, ID2, ATP7B, CDC25A, DUSP5, PLG, PDXK, CCKBR, CAMK2D, TBXAS1, SHCBP1, TNS1, ACSL5, PTPMT1,
IL20RB, APOF, TBPL1, XPOT, RNF152, PKNOX2, SYT13, GPRASP3, SELP, PAQR9, TUBA1C, AARS1, SLC31A2, NFATC4, BAIAP2L1, MPZL1, ACSM3, ITPKA, LPP, PITX2, ANK1, SFXN2, MPST, RHOBTB3, TAF9B,
DPP3, AHR, GATA3, FKBP1A, CDCA2, ST6GAL1, AHCY, FBLN1, NINJ1, SLC16A3, SRM, TMEM97, SESN2, TGFBR1, ADAM19, PPIC, AADAC, MGAT2, TJP3, HEXA, FBXO9, ACVR1C, HES5, TENT5A, COLEC12,
ACOT4, AASS, RAI14, RAD18, ROCK1, TFDP1, SHH, MYH10, ADORA2B, HP, SCRG1, SAP30, GPC6, LSM5, HSD11B1, CLCN4, SART3, ZMYM6, HTR2C, VDAC1, PEBP1, MCAM, PSRC1, UBE2I, RPS6KA3,
APCS, NUCB2, SERPING1, SERINC2, NMT2, RGS10, ANK2, TAX1BP3, PRICKLE1, UCK2, ATP6AP2, SLC25A13, BMI1, PCP4L1, SREBF1, GABRA1, RUNX2, PDCD4, UCHL1, MAP2K6, MYD88, NPM1, PSMB4, ABCD3, HMGA2,
PRSS23, GNAI2, GAP43, TFAP4, SLK, YBX3, PLAC8, B4GALNT1, PNN, IGSF11, TMEM86A, KIF18A, RDH16, CSNK2B, LYPLA1, RRP12, PLP1, CTNNAL1, GNL3, LHFPL6, AACS, TARS1, CRYM, CLTB, PTPRE,
SIN3A, HPS1, GRIN2C, POSTN, SLC39A8, ADD3, PLD1, FST, FABP5, PIK3CA, PAPSS2, CA3, KNTC1, PGM3, PFN1, CSTF3, UTRN, YARS1, ATP6V1B2, MYO6, CYP39A1, THBS4, TPI1, FADD, SYT7,
SYNCRIP, AXL, NHERF1, NFAT5, MICA, ZFP36L1, TRIP13, LDB2, SLC66A1, SEMA3E, ADRB1, N4BP2L1, CALB2, FZD5, NUDT1, IMPA1, MAP1LC3A, RNPEP, SLC41A2, PHIP, BMP8B, DLGAP5, ACTC1, COL11A1, MGST2,
MXD1, KIF1B, MAP2K3, SLC1A4, CYP26A1, CCNG2, TGFA, GSTA4, KLF9, THRSP, TGFB3, ECE1, ALDH1A3, SMAD4, MUC1, FUBP1, PLA2G12A, ANXA7, SLC38A4, MID1IP1, ACTR3, ALDH4A1, SLC67A1, TOPBP1, TNFRSF11A,
SMIM14, EPHB6, PLXNB1, ADAM15, ZFPM2, APBA3, KANK4, MFNG, OSBPL10, LHX1, PLIN3, NHSL1, UBE2E2, NEFL, CYP11B2, LYN, HK1, S100A11, CEBPG, RNASE4, CSE1L, CDH3, CLGN, PPM1B, ELOVL3,
JPT1, SLC25A37, NFYB, RABGAP1L, CLIP1, SMARCA2, LIG1, MMP10, POLE2, KLHL24, ATF5, PGAM1, HDAC1, ENPP2, MT2A, KIDINS220, NAPEPLD, ATP10D, MTPN, CHKB, ECE2, ARHGAP45, ANGPTL6, PXK, EYA2,
CENPQ, NOL8, SOX6, RCOR1, PIK3AP1, SOCS6, TRIM38, CNTF, DDX5, PCOLCE, BTG1, RNASEH2A, P2RX4, PRKD3, DAPK3, PDCD5, PSIP1, UGP2, ARHGEF7, SEPHS2, NR1D2, YWHAE, MAT1A, MAT2A, TRIB1,
AGTR2, ITGAM, ITGB4, CDCA3, PYGL, EGLN3, ECT2, NBL1, USP14, RGCC, UBE2L6, SLC13A2, FXYD5, STX3, TRPV6, NME4, VAT1, ARID1A, EIF4B, MGST1, RASGRP2, NAP1L5, ANGPTL3, DYRK3, SH3GL3,
RPL36, RPL30, EBNA1BP2, MED10, SLC6A18, BCAP29, SH3BP2, LYPLAL1, APBB1IP, PBX3, ALDH1A2, EXO1, ACSL4, MYH6, NAT1, AFP, CYP17A1, CLIC1, CAVIN3, RAPGEF4, FNBP1, STK17B, RANBP1, FTL, LSS,
ITPR1, FEN1, C1QB, SLC1A5, IL1RN, ISLR2, MXRA7, RHEBL1, GNG4, VRK1, ELMO1, PIGY, EIF4H, SYP, DEXI, ATRNL1, ULK2, RGS16, SDC1, CENPW, AGFG1, NAPA, AURKAIP1, GRHL1, DEPDC7,
ABCB10, SLC2A5, HEYL, UGT1A4, GARS1, IFI44, BIN1, ALDH18A1, RHOU, MAP2K5, ETFA, TMT1A, GDF10, SOAT1, MCM6, DRD1, RND3, BRAF, NT5E, THRA, AURKA, GRIN2A, GSS, H6PD, ABHD4,
AGO2, TSC1, NLRP3, NET1, MPG, ADH5, SPRR1A, MEF2A, KDELR3, HSPB6, CADM1, ITPR3, MAP1LC3B, PSME2, CPEB1, BEX1, INSM1, NTN4, PCBP4, GAR1, GAB2, PURB, CSTF2, NXN, ASB13,
GLCE, PCBD1, TTC39A, RCL1, LYSMD2, PGK1, CNR1, AREG, NCF1, GLIPR1, AGER, PIR, ZFAND2A, DMD, OGA, MAP4K4, PRDX3, KIF23, CRIP2, SOX18, UQCRC1, ISG15, MAF, STK39, NFIC,
GRIN2B, INHBA, ACBD7, GNMT, HTR1B, DBI, PON2, ADA, ACP5, GBP2, MMP14, FGFR1, HSD3B1, BGLAP, GNS, SNCB, DCAF8, MTFR1, GPR19, MAGED1, HEXIM1, SMPD1, IFI30, BASP1, CDCA7,
OTC, ANK3, WWC1, GYPC, TM4SF1, IFITM3, CDA, ARHGDIB, NPHP4, SLC25A1, ACSL6, APLP2, AQP1, CCNF, SESN1, SLC12A2, NR4A2, SUCLG1, ACTN1, DDB2, ETV5, DBN1, KIF22, CAD, TREX1,
AQP9, UBC, HMMR, TCF4, HDC, IFIT1, PROC, KCNA1, KCNJ15, GBX2, GLIPR2, RAB6A, IPO5, DCAF11, KIF2A, MTHFR, PJA2, SBNO1, RYBP, PON1, ARAP2, QPRT, PPP1R15B, PTEN, PPP2R5A,
SLC25A19, ANXA11, GOLM1, GPAM, CPT2, EIF2A, KRAS, TRIM2, GRB14, PSMB10, CHAF1B, KCNJ8, KLK1, NUDT12, FEZF2, ARHGAP9, TMIE, METTL8, RELB, UGCG, GAL, NR1H4, WEE1, LIPC, TK2,
RAMP2, EIF4G1, PRODH, NME2, RAD23B, CHORDC1, SLC25A10, PGRMC1, PDPK1, CPEB3, MEIS1, PTRH1, KLHL7, TMEM45A, USPL1, SGCB, LARP6, PDLIM1, SEC23A, ZCCHC7, HECA, MBNL3, PRKAG2, RERG, HEBP1,
PPM1G, SIVA1, SQLE, GRIA1, CD83, BNIP3L, CAST, PXN, FANCD2, TES, PPP1R10, VTN, GBE1, GLA, FAH, F8, BGN, GADD45G, FBL, UBE2J1, CHCHD6, SLC27A3, PABPN1, SNTG2, CHTF18,
SNRPA, WIPF1, COL13A1, SUOX, GPC4, RRAGD, NFKBIB, SELENBP1, PRNP, DNAJB14, SPDL1, EPOR, PRKACA, NPAS1, BAMBI, PLS3, AXIN2, ANG, PIGA, EIF4A1, TXNRD2, BCHE, HABP4, RSL24D1, PM20D2,
EIF4E, TXNL1, RFC4, ACOX2, NPC1L1, SMC4, SLC27A1, ATP8B1, SIK1, BCAR1, CYB5B, SLC18A2, ADRA2A, SLA, PTHLH, IGSF1, HNRNPF, CLK4, PURA, GPRC5C, CTPS2, B3GNT2, COQ3, RFTN1, DSG2,
LMO4, CUL4A, ACAA2, ALDOC, IL11, YWHAB, DYNLL1, OLFML3, RACK1, CALD1, GNAQ, RPS6KA1, KIF20B, ASPH, SRSF2, ANGPT2, ESPL1, RPIA, ABHD1, TGFBI, PPP1R1B, CD200, YBX1, TMTC2, ITGB7,
THNSL2, TNRC6A, KCNH5, DNAJB5, CLN8, CREB5, TENM3, MYO1D, FLI1, PKP4, SAP18, CDX4, ARL5B, PCCB, FAIM, PANK1, USP3, RNF126, RAI2, NPVF, CYP4F8, ATP23, PDE4DIP, POLD1, IRS2,
CXCL12, FGF1, HSPH1, YWHAG, APOC1, SIGMAR1, TST, RBM3, PDK3, SPRED1, ZMIZ1, BCL6B, GNA14, GMDS, DDX39A, ETF1, SRPRB, JDP2, TRA2B, CRIM1, PLXNB2, TNFSF13, OGG1, EHD4, SCG2,
BNIP2, SUCLA2, FRMD6, RBBP7, CD40, SEMA3B, VASN, PARVA, SCLY, CDC25C, RBP1, IDH1, JAG1, AGTR1, PSMA1, NPR3, MYO1B, SNAP25, DLD, PSMC4, COQ8A, RBBP4, COL9A1, DSC1, DHX16,
ZNF165, SLIT1, HOXB4, MTHFSD, SS18L2, PPP4R4, UGGT1, TMC6, RNF2, SLC5A11, ADCK5, ULBP2, PRELID3B, OMA1, TSN, NOL7, THUMPD1, SPATA2L, PGAM2, MEIS2, DOCK8, NIPBL, TMED9, POLR3K, KNL1,
LRPAP1, TRIM28, PPFIBP1, SDHC, BPTF, EIF4EBP2, TLN2, PALS2, NPTX2, ANKRD11, MAGED2, MEF2D, EPS8L2, RNF13, NDUFS5, GRB7, FOXC1, IL13, GUCY1B1, PRKAA2, PIK3CD, PCSK9, DCLK1, LUM, PAICS,
MT3, SMAD3, F2, DNAJB4, MAP3K5, BRCA2, XPC, SMAD1, CLK1, WARS1, KYNU, FBXO5, HADHB, POLA1, CSRP1, SKA1, EXOSC8, NPAS2, UROD, DCTPP1, SLC23A1, TBX21, LACTB2, BCKDHA, LY6D,
CDK2AP2, INPP1, CBX7, AMIGO2, KCNK5, PELO, LRIG1, EHD1, RBM14, PTER, SH3BP5, ABHD14B, HEY2, ID3, FABP3

Gene set: Nephritis, Interstitial
Link: http://ctdbase.org/detail.go?type=disease&acc=MESH:D009395
